Organism: Schizosaccharomyces pombe
Source: Gene Ontology annotations
Aspect: molecular function
Evidence codes: ISO sequence orthology

Genes annotated directly (1):
- ort1 (carboxylic acid transporter): enables, ISO

GO term: L-ornithine transmembrane transporter activity
Enables the transfer of L-ornithine from one side of a membrane to the other. L-ornithine is 2,5-diaminopentanoic acid.
Identifier: GO:0000064
Parent terms: is a L-amino acid transmembrane transporter activity
